canonical Wnt signaling pathway involved in osteoblast differentiation (GO:0044339)
Mus musculus, miEAA, GO Annotations indirect mature

microRNAs (17):
mmu-miR-183-5p, mmu-miR-185-5p, mmu-miR-1941-3p, mmu-miR-200a-3p, mmu-miR-203-5p, mmu-miR-297a-5p, mmu-miR-3059-5p, mmu-miR-324-3p, mmu-miR-344d-3p, mmu-miR-344e-3p, mmu-miR-369-3p, mmu-miR-374b-5p, mmu-miR-410-3p, mmu-miR-434-3p, mmu-miR-680, mmu-miR-690, mmu-miR-9-5p
